Compound: pentobarbital
Species: Rattus norvegicus
Database: DrugCentral

Targets (16):
- Gabra1 (gamma-aminobutyric acid type A receptor subunit alpha 1): pIC50 5.77; ion channel
- Gabra2 (gamma-aminobutyric acid type A receptor subunit alpha 2): pIC50 5.77; ion channel
- Gabra3 (gamma-aminobutyric acid type A receptor subunit alpha 3): pIC50 5.77; ion channel
- Gabra4 (gamma-aminobutyric acid type A receptor subunit alpha 4): pIC50 5.77; ion channel
- Gabra5 (gamma-aminobutyric acid type A receptor subunit alpha 5): pIC50 5.77; ion channel
- Gabra6 (gamma-aminobutyric acid type A receptor subunit alpha6): pIC50 5.77; ion channel
- Gabrb1 (gamma-aminobutyric acid type A receptor subunit beta1): pIC50 5.77; ion channel
- Gabrb2 (gamma-aminobutyric acid type A receptor subunit beta 2): pIC50 5.77; ion channel
- Gabrb3 (gamma-aminobutyric acid type A receptor subunit beta 3): pIC50 5.77; ion channel
- Gabrd (gamma-aminobutyric acid type A receptor subunit delta): pIC50 5.77; ion channel
- Gabre (gamma-aminobutyric acid type A receptor subunit epsilon): pIC50 5.77; ion channel
- Gabrg1 (gamma-aminobutyric acid type A receptor subunit gamma 1): pIC50 5.77; ion channel
- Gabrg2 (gamma-aminobutyric acid type A receptor subunit gamma 2): pIC50 5.77; ion channel
- Gabrg3 (gamma-aminobutyric acid type A receptor subunit gamma 3): pIC50 5.77; ion channel
- Gabrp (gamma-aminobutyric acid type A receptor subunit pi): pIC50 5.77; ion channel
- Gabrq (gamma-aminobutyric acid type A receptor subunit theta): pIC50 5.77; ion channel
